# axotomy response variant

Organism: Caenorhabditis elegans
Source: WormBase phenotype annotations

Any variation in the cellular and molecular pathways in a neuron in response to having its axon severed compared to severing in control animals.

Genes whose perturbation gives this phenotype (2):
- dyn-1 (Dynamin): (allele) WBPaper00062703
- C02C6.16: (allele) WBPaper00062703

Identifier: WBPhenotype:0002478
Parent terms: is a neuron physiology phenotype
